Organism: Arabidopsis thaliana
Source: Gene Ontology annotations
Aspect: biological process
Evidence codes: IBA biological aspect of ancestor; IDA direct assay; IEA electronic annotation; IMP mutant phenotype

Genes annotated directly (8):
- AT4G05523 (nucleoporin GLE1-like protein): involved in, IEA
- EER5 (proteasome family protein): acts upstream of or within, IMP PMID:19843313 | involved in, IBA
- GLE1 (nucleoporin GLE1-like protein): involved in, IEA; IBA
- LOS4 (P-loop containing nucleoside triphosphate hydrolases superfamily protein): acts upstream of or within, IDA PMID:15598798 | involved in, IBA
- MOS11 (Protein MODIFIER OF SNC1 11): acts upstream of or within, IMP PMID:21203492 | involved in, IEA; IBA
- NUA (nuclear pore anchor): acts upstream of or within, IMP PMID:17513499
- NUP1 (nuclear pore complex protein): acts upstream of or within, IMP PMID:19843313 | involved in, IBA
- SAR1: involved in, IMP PMID:17030626; IBA

Genes annotated directly: involved in, IBA (9):
- RAN4 (ras-related nuclear protein 4)
- RAN2 (RAS-related GTP-binding nuclear protein 2)
- RAN3 (RAN GTPase 3)
- AT3G27100 (transcription/mRNA export factor)
- AT2G41620 (Nucleoporin interacting component (Nup93/Nic96-like) family protein)
- AT2G05120 (Nucleoporin, Nup133/Nup155-like protein)
- AT3G57350 (Nucleoporin interacting component (Nup93/Nic96-like) family protein)
- RAN-1 (RAS-related nuclear protein-1)
- THO2 (THO2)

GO term: poly(A)+ mRNA export from nucleus
The directed movement of poly(A)+ mRNA out of the nucleus into the cytoplasm.
Identifier: GO:0016973
Synonyms: poly(A) mRNA export from nucleus; poly(A)+ mRNA export from cell nucleus; poly(A)+ mRNA export out of nucleus; poly(A)+ mRNA transport from nucleus to cytoplasm; poly(A)+ mRNA-nucleus export
Parent terms: is a mRNA export from nucleus
